Organism: Homo sapiens
Source: miEAA, NPInter mature

microRNAs (1):
hsa-miR-106a-3p

microRNA set: AP001469.7
